NALM19
Homo sapiens, Harmonizome dataset CCLE Cell Line Gene Expression Profiles

cell line derived from haematopoietic_and_lymphoid_tissue (Cancer Cell Line Encyclopedia)

Set type: cell line
Association: gene-cell line associations by differential expression of gene across cell lines
Measurement: gene expression by microarray

High expression (556):
RRN3P3, MROH8, RFC5, SSR4P1, HTR1F, PROM1, QRSL1, LOC100130458, ANXA2R, ZNF771, NADK2, VENTX, OSR2, FLJ32255, CAPSL, POLR1F, ELOVL5, CTNNBL1, PLCB1, SAP30L, PAIP2, VAT1L, PTGER4, CCDC149, PHLPP1,
ARL9, CCDC81, LOC648987, PRKACB, HIVEP2, ABHD17B, SSBP2, PBX3, CCNJ, ADARB1, HNRNPH1, PPP2R5C, RBM22, NEGR1, LOC100130503, SLC7A3, ARPP21, BCL11A, TAF7, ARID1B, CCL25, NRM, FMO1, ANKMY1, ZNF879,
SCML4, BTF3, PSME1, EIPR1, NR3C1, DDO, HMHB1, FBXL4, NDUFA2, C3orf38, NRIP1, UBE2D2, STIM2, CEACAM21, DNTT, CYFIP2, NUDT1, NHP2, TAPT1, PAN3, ZKSCAN8, FPGS, TBC1D14, CNOT8, NOG,
NOP53, OR10A4, ZAN, IGLL1, CDC23, SNX2, KDM3B, GOLGA2P5, TFDP2, AEBP1, CRAMP1, ZNF646, IRF2, EBF1, MSH6, LINC00163, LPAR5, LEF1, KCNK12, BEST3, MAD2L2, ZFP2, IK, ZKSCAN4, SLAIN1,
LDLRAD4, NNT, CPEB2, VSIG10, ERG, MRPS27, WAPL, KAT8, POLH, HIF1AN, TBL1Y, UBASH3B, DRAXIN, GAMT, KCNMB1, ZNF346, RPL27A, AGPS, LAMP5, MACROH2A1, ZMAT2, RUNX1, SIMC1, CD72, ZNF232,
GPBP1, ZNF70, CST9, CNOT6, VPREB1, LCN8, FLT3, FRMD4B, MBNL1, ERAP1, POLE3, SF3A2, PAOX, MTOR, UBTD2, PSMB10, ANGPTL7, GAB1, MEF2C, EXOSC10, YPEL1, LOC728175, SLC35E3, UNC45A, NGLY1,
RCSD1, ZCCHC7, OSGEP, ADCY9, FGFBP2, HLX, BRD8, FMO4, NTPCR, IKZF1, ODF2, CTCF, LOC153684, INPP5D, CCDC54, CDK9, BCAS4, C22orf39, COX8C, ING4, TCOF1, AKR1A1, LINC02909, IL7R, RPA1,
MTO1, BSPRY, CXXC1P1, ADAM10, LRFN2, UNK, CTDP1, C21orf58, SNIP1, MIR9-2HG, DAGLB, TOP2B, CIAO3, DTX3L, DUSP16, EMB, HMGB1, ZNF691, MED20, RMND5A, RACK1, TCF12, MCM2, TRAF3IP2, MED12L,
PCYOX1L, APBB1IP, HNRNPAB, ZNF547, HOMER1, SGF29, CD96, CXCR2, WDR41, PTK2B, NRF1, TFIP11, DBN1, ZBED1, ST3GAL3, LRRC70, PARP15, TBCC, DCAF12, ZSWIM6, MEIS1, DIRAS1, OTUD1, KCNMB2, ZSCAN4,
NDUFAF3, KCNT1, RNASEH2B, PDE6D, TMEM220, MIER3, ZNF48, BACH2, SAMD13, ZC3H18, SCMH1, COQ10A, KDM5A, MAP3K1, SMAP1, ZNF574, BLNK, GRK6, PWWP2A, TTF1, PSMA6, OR7D2, ACSM1, HPS4, B3GNT2,
IMPDH2, MTRFR, CLECL1, MARCHF3, ZSCAN16, CUEDC2, EPM2A, MTMR12, BCR, ZNF654, RNF220, TRAIP, SAFB, WEE1, NASP, EVI2B, EFL1, CARMIL2, E2F2, PM20D2, XCR1, CARINH, ABTB3, APOBEC3C, UBXN1,
PAN3-AS1, ADGRF3, CXCR4, MSRA, RAG2, PDCL, FOXP1-IT1, ZNF490, TRAPPC12, CNPY3, PEBP1, TLE4, LOC100506405, CTC1, SPINK2, EIF4ENIF1, NUP88, DGKD, DYRK1A, GTPBP1, PPP3CC, LEMD3, JMJD1C, CPSF7, FBXW4P1,
BCL2, PTTG2, CLEC2D, MMP11, IRAG2, DNAJC18, PIDD1, RAD51, MPND, TRIM41, ZNF22-AS1, ME3, PYHIN1, NCAPH, DNMT3A, SPPL2B, FAM13B, BARD1, C16orf54, CCDC69, P2RX1, RTF1, CD38, TMSB4Y, CLASP2,
FAIM, SUPT3H, SBF1, FBRSL1, L3MBTL4, FRMPD1, NUMA1, LRRC28, PTTG1, SRSF3, MCM5, RB1, MXD3, XRCC3, DCLRE1C, MPP1, DDX41, NEURL1B, RBM14, SNX20, TAFA2, MYB, DGKE, SRSF5, CTBP1-DT,
GPATCH2L, TRH, ATP8A1, FAM193A, ZNF512, LILRA2, MYLK2, LAT2, ICOS, CDK19, CENPM, LRRC8C-DT, LY86, IGLV7-43, KIF2A, OTULIN, IRF1, TTC7A, PRM2, PADI4, WASF1, PITPNM2, STK38, IL18BP, MDM2,
FAM193B, HMX2, STKLD1, RUNX2, UBA7, GPX7, LCN10, HNRNPA0, HOMEZ, CD1C, SNX22, ITPR2, GLRX5, CBX5, DCP2, SEPTIN1, FBXO11, PRDX1, CCDC12, ZBED4, LOC100507534, FAM53C, GMIP, SMARCC2, ISL2,
NELL1, MS4A15, CCND3, ZNF22, SF1, BUB3, LILRB4, ASF1A, MSANTD1, ANP32CP, SUN2, HCFC1, ABHD15, GCNA, MSH3, CKAP5, C2orf68, LOC646214, FCMR, GAB2, IFNA8, MICAL1, KIAA1328, HCLS1, ALDH5A1,
SIRT7, MIGA2, CNKSR2, SHLD1, PCDH12, MEAF6, ZNF671, ASF1B, ASB16-AS1, HAP1, LILRB1, MZT2A, ARHGEF6, ZAP70, TTC16, MAT2B, ELL3, ADGRA3, IPMK, FBXO41, ZSCAN2, SASH3, MTUS2, SPATA31F1, INTS15,
SIN3A, GCDH, NSMCE3, LPIN2, LHFPL1, GRAMD4, ZNF586, AK9, GIMAP4, HDAC5, ZCCHC2, ZKSCAN3, RPL13, ZNF79, OXCT1, LOC441179, NUDT9P1, TCL1A, LOC100506851, LOC255654, CBFB, SIPA1, FGD3, SIAH2, MARF1,
SMARCD1, LOC100507634, TOP3B, SLFN11, C12orf76, NRL, LYSMD4, AWAT1, BYSL, CEP68, POC1A, PHRF1, PRKCE, SNHG7, SLC66A2, ARGLU1-DT, TMEM131L, SRSF2, ADAM21, IGHD, VRK3, GALT, MIR600HG, GPRIN1, DENND6A,
ZNF416, TGFBR2, PDE6G, TRAV23DV6, HADH, NIBAN3, ZNF200, LINC00852, RBM15B, FBXL5, ESYT2, FLI1, DENND1A, WDCP, TACC3, AQP8, BPTF, TUBB, IGHV1-69, LYRM7, BAHD1, SUGP1, SCNN1D, SH2D3C, APOL3,
SNRPD1, NXF1, SMDT1, PABIR3, VWCE, ADA2, RPL28, WDR18, RBM10, ZNF709, PIK3CD, TELO2, SKP1, CNOT6L, ZNF107, ZSWIM7, C3orf62, CD53, RAB11FIP3, MED12, PHF11, BCAT1, ERGIC1, SCCPDH, KLLN,
CEP41, FOXO1, HMCES, APEX1, ATRIP, SLC22A16

Low expression (270):
AFG3L1P, CENPBD1P, AGGF1, NAPEPLD, BMPR1A, LRFN3, SEC11C, AMELX, AP1S1, DCLRE1A, MPPE1, HNRNPLL, CCNC, GTF3C3, KCTD1, PIP4K2C, DPCD, TMEM185B, CD34, ERCC6L, PTMS, SSH1, KBTBD7, SEPTIN8, STXBP5,
ZNF512B, SH3BP5, ZNF180, NDST1, PINK1, HEATR6, MINPP1, AGAP3, PLS1, RHCE, SSBP4, FSHB, WASL, CEBPD, NDFIP1, SLC37A3, PRKAB2, YES1, SMIM8, TRIP10, CASK, CHUK, SNHG11, DAB2IP, ASNS,
TPCN1, ADRA2C, PRDM5, USP53, DHCR24, RAPH1, TBC1D9, GGACT, MMADHC, PHOSPHO1, SIAH3, PDLIM5, RAB9BP1, PCDHB17P, PEX7, AGAP1, FRMD6-AS1, DRC10, CAPN2, SSX5, ZNF449, COL20A1, ZNF518A, PLCZ1, CCDC148,
DBNDD1, ZNF562, HOXA-AS3, NUDT19, CER1, ZNF268, DEF8, PSAT1, EHBP1, COQ3, FKBP14, TRIB3, DCBLD1, TEX41, SIX3, APBB1, SRXN1, ARHGAP21, LACTB2, EXT1, GNPDA1, FOCAD, KANK1, NBEAL1, CPEB4,
AGK, KAAG1, MREG, JMY, MORN4, PLGRKT, FPGT, SMAD7, TMEM130, RBSN, RIC8B, ZC2HC1C, PEX11A, RYK, FOXD3, NBR1, GK5, NANP, ABCC10, CCDC190, NDFIP2, KCNQ4, SPHAR, SMAD1, HPCAL4,
SYNGR3, THEM4, LOC81691, DST, PITPNM3, ZMYND11, AAR2, TRAT1, THAP10, JUN, MALAT1, SLCO1C1, BAG3, IMPACT, IER3, FABP3, CCNJL, SRGAP1, TLE3, ZDHHC21, CA1, DMWD, MORN5, ZNF783, UBE2H,
ZEB1-AS1, EPN2, PPP1R26, PALS2, LOC643072, KIF7, ACVR2A, TEX30, RNF39, BAZ2B, EEF1AKMT2, FAM13A, CARMIL1, PLEKHA8, TRAV20, EGFLAM, TDRD10, RALB, LINC00479, ARL6, PWWP3B, SIGMAR1, CACNG6, FUCA2, TTC38,
SLC30A8, ADIPOQ, RTL5, TCTN2, TIGD7, BIVM, PLXNB3, KRT35, LINC00326, DDAH1, TRIM14, DNAH5, NOP10, FAM187B, S100A8, COL11A1, SLC25A4, C17orf58, NEK3, ZNF286A, VPS37C, SSR3, IAH1, EXD2, SPIRE1,
ATP6V0A1, MAGI2, CNBD2, VEGFA, TANK, RIDA, OCRL, OTUD7B, LOC441601, RHPN2, GPR137B, PDIA5, PRSS12, MAGIX, ARAP3, WDFY3, POMGNT2, DYNLT3, CSN3, TSACC, PON2, UGGT2, CFAP53, DNAJC1, POGLUT2,
TRPV3, FOXR2, LYST, SERPINA10, KDELR3, SYS1, DEMA1, PXN, RTL8C, MTX3, RXYLT1, ZNF544, CLDN12, ITPR3, LOC100505774, DEFB132, UBE2W, CTTN, ALOXE3, LAPTM4B, SHB, OLIG2, CCL26, POU6F2, PLEKHA5,
SIX5, ZNF514, DPH6, SEMA4C, OSBPL10, ECE1, NAXD, TBC1D12, TNFRSF12A, IER2, GNG12, GOLGA4, RALGAPA1, DMRTA1, EMC2, IKZF4, GOLIM4, NFAT5, GPHN, BATF2
